GO term: regulation of cell cycle process
Species: Rattus norvegicus
Database: Gene Ontology annotations
Description: Any process that modulates a cellular process that is involved in the progression of biochemical and morphological phases and events that occur in a cell during successive cell replication or nuclear replication events.
Identifier: GO:0010564
Parent terms: is a regulation of cell cycle
Regulates: regulates cell cycle process
Child terms with annotated genes: regulation of sister chromatid cohesion (20); regulation of mitotic nuclear division (108); regulation of reciprocal meiotic recombination (3); negative regulation of cell cycle process (311); regulation of centriole-centriole cohesion (3); regulation of cytokinesis (90); regulation of DNA endoreduplication (4); regulation of spindle elongation (1); regulation of cytokinetic process (8); regulation of nuclear cell cycle DNA replication (13); regulation of meiotic nuclear division (40); regulation of mitotic centrosome separation (9); regulation of centrosome cycle (56); regulation of chromosome segregation (100); regulation of attachment of spindle microtubules to kinetochore (18); regulation of G0 to G1 transition (18); positive regulation of cell cycle process (287); regulation of spindle organization (44); regulation of cell cycle phase transition (443); regulation of meiotic DNA double-strand break formation (1); regulation of mitotic chromosome condensation (2); regulation of G1 to G0 transition (5); regulation of meiotic cell cycle process involved in oocyte maturation (21); regulation of centriole elongation (10); regulation of replicative senescence (1); regulation of mitotic nuclear envelope disassembly (1)
Aspect: biological process
Further genes annotated only to more specific terms: 756
Evidence codes: IBA biological aspect of ancestor; IEA electronic annotation; ISO sequence orthology; ISS sequence or structural similarity

Genes annotated directly (5):
- Dcun1d3 (defective in cullin neddylation 1 domain containing 3): involved in, ISS; ISO
- Insm1 (INSM transcriptional repressor 1): involved in, IBA
- Sox9 (SRY-box transcription factor 9): involved in, ISS; IEA; ISO
- Hmga2 (high mobility group AT-hook 2): involved in, ISS; IEA; ISO
- Ankk1 (ankyrin repeat and kinase domain containing 1): acts upstream of or within, ISO | involved in, IBA

Genes annotated directly: involved in, ISO (4):
Myc Rprd1b Sfrp1 Usp51

Genes annotated directly: involved in, IEA (4):
- Rab11fip4 (RAB11 family interacting protein 4)
- Pkd1 (polycystin 1, transient receptor potential channel interacting)
- Fbxw5 (F-box and WD repeat domain containing 5)
- Wapl (WAPL cohesin release factor)

Genes annotated directly: involved in, IEA; ISO (4):
- E4f1 (E4F transcription factor 1)
- Bin1 (bridging integrator 1)
- Txlng (taxilin gamma)
- Snd1 (staphylococcal nuclease and tudor domain containing 1)
